Organism: Mus musculus
Source: miEAA, miRWalk GO mature

microRNAs (6):
mmu-miR-16-5p, mmu-miR-93-5p, mmu-miR-150-5p, mmu-miR-20b-5p, mmu-miR-340-5p, mmu-miR-155-5p

microRNA set: GO0045779 negative regulation of bone resorption
